# Familial Idiopathic Pulmonary Fibrosis

Organism: Homo sapiens
Source: Harmonizome dataset DisGeNET Gene-Disease Associations
Set type: disease
Association: gene-disease associations curated from genetic association studies
Measurement: genetic association by data aggregation from genome-wide association and other genetic association studies

Genes (22):
TERT, PARN, CCL2, STN1, GPER1, MMP3, SFTPC, SFTPA2, STAT3, PLAU, ATP11A, ESR1, DSP, WNT5A, MUC5B, POSTN, DPP9, ELMOD2, SFTPA1, HIF1A, RTEL1, FAM13A

Link: https://www.disgenet.org/browser/0/1/0/C4721952
